Relations of Homo sapiens GPR37 in curated interaction databases, through Pathway Commons

GPR37 interacts with ABCB8 (IntAct/BioGRID) [PMID 28514442]; ADGRB1 (IntAct/BioGRID) [PMID 28298427]; ADORA2A (IntAct/BioGRID) [PMID 28298427]; ADRA1A (IntAct/BioGRID) [PMID 28298427]; ADRB2 (IntAct/BioGRID) [PMID 24561123, 28298427]; ARRB2 (BioGRID) [PMID 33961781]; ATE1 (IntAct/BioGRID) [PMID 28514442, 33961781]; BNIP3 (IntAct/BioGRID) [PMID 28298427]; CCNQ (IntAct/BioGRID) [PMID 28298427]; CCT2 (BioGRID) [PMID 14532270]; CNTN1 (IntAct/BioGRID) [PMID 28298427]; CREB5 (IntAct) [PMID 32814053]; DNAJA1 (BioGRID/HPRD) [PMID 12150907]; DNAJB1 (BioGRID) [PMID 12150907]; DRD2 (IntAct/BioGRID) [PMID 28298427]; ERGIC3 (IntAct/BioGRID) [PMID 28298427]; FA2H (IntAct/BioGRID) [PMID 28298427]; FABP7 (IntAct) [PMID 32814053]; FAM219A (IntAct/BioGRID) [PMID 28514442, 33961781]; FAM76B (IntAct) [PMID 32814053]; FKBP8 (IntAct/BioGRID) [PMID 28298427]; FUCA2 (IntAct/BioGRID) [PMID 28298427]; G6PC3 (IntAct/BioGRID) [PMID 28298427]; GABARAPL2 (BioGRID) [PMID 29496607]; GABBR1 (IntAct/BioGRID) [PMID 28298427].
GPR37 interacts with GHITM (IntAct/BioGRID) [PMID 28298427]; GLP1R (BioGRID) [PMID 23864651]; GPR17 (IntAct/BioGRID) [PMID 28298427]; GRIP1 (BioGRID) [PMID 24749734]; HDGF (IntAct/BioGRID) [PMID 28298427]; HLA-A (BioGRID) [PMID 25977097]; HLA-C (IntAct/BioGRID) [PMID 28298427]; HNF4A (BIND) [PMID 14988562]; HSP90B1 (IntAct/BioGRID) [PMID 28298427]; HSPA1A (BioGRID/HPRD) [PMID 12150907]; HSPA1B (BioGRID/HPRD) [PMID 12150907]; HSPA4 (BioGRID) [PMID 14532270]; HSPA7 (BioGRID) [PMID 12150907]; HSPA8 (BioGRID) [PMID 12150907]; HTR2C (IntAct/BioGRID) [PMID 28298427]; HTR4 (IntAct/BioGRID) [PMID 28298427]; IFITM3 (IntAct/BioGRID) [PMID 28298427]; JKAMP (IntAct/BioGRID) [PMID 28298427]; KIF14 (BioGRID) [PMID 31586073]; KRT8 (IntAct/BioGRID) [PMID 30021884]; LCE2A (IntAct) [PMID 32814053]; LTB4R2 (IntAct/BioGRID) [PMID 28298427]; MBOAT7 (IntAct/BioGRID) [PMID 28514442]; MSRB3 (IntAct) [PMID 32814053]; MTNAP1 (BioGRID) [PMID 33961781].
GPR37 interacts with NR1D2 (IntAct) [PMID 32814053]; NXF1 (IntAct/BioGRID) [PMID 28514442, 33961781]; P4HTM (IntAct/BioGRID) [PMID 28298427]; PACRG (BioGRID) [PMID 14532270]; PICK1 (BioGRID) [PMID 24749734]; POLD2 (IntAct/BioGRID) [PMID 28514442]; PPM1J (IntAct/BioGRID) [PMID 28298427]; PPP2R5D (IntAct/BioGRID) [PMID 28514442, 33961781]; PRKN (BioGRID/HPRD) [PMID 11439185, 12150907, 14579121]; PTPRD (IntAct/BioGRID) [PMID 28514442]; PUM1 (IntAct) [PMID 32814053]; RNF123 (BioGRID) [PMID 29676528]; RRM1 (BioGRID) [PMID 33961781]; SCAMP4 (IntAct) [PMID 32814053]; SDC2 (IntAct) [PMID 32814053]; SDCBP (BioGRID) [PMID 24749734]; SLC37A1 (IntAct/BioGRID) [PMID 28298427]; SLC3A2 (IntAct/BioGRID) [PMID 28298427]; SLC41A3 (IntAct/BioGRID) [PMID 28298427]; SLC6A3 (IntAct/DIP) [PMID 17519329]; SLC8A2 (IntAct/BioGRID) [PMID 28298427]; SPATA2L (IntAct/BioGRID) [PMID 28298427]; STUB1 (BioGRID/HPRD) [PMID 12150907]; SYVN1 (BioGRID) [PMID 15572843, 17059562, 18344614]; TAFA5 (IntAct/BioGRID) [PMID 28298427].
GPR37 interacts with TCP1 (BioGRID) [PMID 14532270]; TMED1 (IntAct/BioGRID) [PMID 28298427]; TMEM161A (IntAct/BioGRID) [PMID 28298427]; TMEM175 (IntAct/BioGRID) [PMID 28298427]; TMEM231 (IntAct/BioGRID) [PMID 28298427]; TMEM63A (IntAct/BioGRID) [PMID 28298427]; TMUB2 (IntAct) [PMID 32814053]; TRIM63 (IntAct) [PMID 31391242]; TTYH1 (IntAct/BioGRID) [PMID 28298427]; TTYH2 (IntAct/BioGRID) [PMID 28298427]; VIRMA (BioGRID) [PMID 29507755]; WDFY1 (IntAct/BioGRID) [PMID 28514442, 33961781]; WLS (IntAct/BioGRID) [PMID 28298427]; YIF1A (IntAct/BioGRID) [PMID 28298427]; YIF1B (IntAct/BioGRID) [PMID 28298427]; YY1 (IntAct) [PMID 32814053]; ZDHHC11 (IntAct/BioGRID) [PMID 28298427]; ZFHX2 (IntAct) [PMID 32814053].